microRNA family: miR-126-3p.2
Species: Mus musculus
Database: TargetScan Mouse
Method: predicted from conserved seed matches in 3' UTRs; 8mer sites are usually the strongest, then 7mer-m8 and 7mer-A1

Predicted targets whose best site is 7mer-1a (9):
Gpr39, Plxna4, Evx2, Otof, Fbxo33, Smurf2, Sox13, Cpeb4, Tead1

Predicted targets whose best site is 7mer-m8 (9):
Chdh, Crtc3, Itga3, Lpp, Pde4a, Pik3r1, Plagl2, Psd3, Strbp

Predicted targets whose best site is 8mer (22):
Chst2 Adamts9 F3 Ormdl3 Klf10 Arhgap36 S1pr2 Adgrl1 Abr Tax1bp1 Tln2 Tom1l1 Lrrc1 Rfc1 Cldn22 Slc7a11 Kank2 D630045J12Rik Akt2 Ankrd44 Adgre5 Ppp4r3a
